Organism: Xenopus tropicalis
Source: Gene Ontology annotations
Aspect: biological process
Evidence codes: IBA biological aspect of ancestor

Genes annotated directly: involved in, IBA (5):
- nr4a1 (nuclear receptor subfamily 4 group A member 1)
- nr4a3 (nuclear receptor subfamily 4 group A member 3)
- rara (retinoic acid receptor alpha)
- rarb (retinoic acid receptor beta)
- rarg (retinoic acid receptor gamma)

GO term: cellular response to corticotropin-releasing hormone stimulus
Any process that results in a change in state or activity of a cell (in terms of movement, secretion, enzyme production, gene expression, etc.) as a result of a corticotropin-releasing hormone stimulus. Corticotropin-releasing hormone is a peptide hormone involved in the stress response.
Identifier: GO:0071376
Synonyms: cellular response to corticoliberin stimulus; cellular response to corticotropin-releasing factor stimulus; cellular response to CRF stimulus; cellular response to CRH stimulus
Parent terms: is a response to corticotropin-releasing hormone; is a cellular response to peptide hormone stimulus
